Organism: Homo sapiens
Source: Enrichr library Virus-Host PPI P-HIPSTer 2020
Set type: human proteins that interact, or are predicted to interact, with a virus or viral protein
Resource: http://phipster.org/

Genes (30):
YWHAE CALM1 BAG3 EZR ESR1 PIK3R1 HSPA4 PXN YWHAQ CDK2 SNX6 APP B2M CUL1 STAT3 YWHAB SFN GSK3B YWHAH STAT1 ATM CSNK2A1 YWHAZ EP300 YWHAG
PSMD1 MSN CUL3 VARS1 BRCA1

Gene set: Dengue virus 1 capsid protein C (gene: flavivirus polyprotein)
